microRNA set: Graft-versus-host disease
Species: Homo sapiens
Database: miEAA, KEGG mature

microRNAs (394):
hsa-miR-520d-3p, hsa-miR-452-3p, hsa-miR-148a-3p, hsa-miR-6773-3p, hsa-miR-519d-3p, hsa-miR-30c-5p, hsa-miR-4768-5p, hsa-miR-654-5p, hsa-miR-3191-5p, hsa-miR-132-3p, hsa-miR-542-5p, hsa-miR-5696, hsa-miR-6734-5p, hsa-miR-4496, hsa-miR-3666, hsa-miR-512-3p, hsa-miR-4430, hsa-miR-518c-5p, hsa-miR-6800-3p, hsa-miR-363-3p, hsa-miR-4531, hsa-miR-3928-3p, hsa-miR-6867-5p, hsa-miR-4645-5p, hsa-miR-130b-5p,
hsa-miR-18a-5p, hsa-miR-651-5p, hsa-miR-8081, hsa-miR-1206, hsa-miR-5190, hsa-miR-6738-5p, hsa-miR-593-3p, hsa-miR-520h, hsa-miR-6895-3p, hsa-miR-146b-5p, hsa-miR-4492, hsa-miR-4434, hsa-miR-149-3p, hsa-miR-4660, hsa-miR-324-3p, hsa-miR-183-5p, hsa-miR-520a-3p, hsa-miR-98-5p, hsa-miR-451a, hsa-miR-4673, hsa-miR-6854-5p, hsa-miR-1243, hsa-let-7c-5p, hsa-miR-149-5p, hsa-miR-6879-3p,
hsa-miR-130b-3p, hsa-miR-4675, hsa-miR-372-3p, hsa-miR-4652-5p, hsa-miR-500b-3p, hsa-miR-6777-5p, hsa-miR-3156-3p, hsa-miR-6769b-3p, hsa-miR-106a-3p, hsa-miR-30b-5p, hsa-miR-6777-3p, hsa-miR-6753-3p, hsa-miR-146a-3p, hsa-miR-29b-3p, hsa-miR-26b-5p, hsa-miR-93-5p, hsa-miR-21-5p, hsa-miR-3133, hsa-miR-6124, hsa-miR-148b-3p, hsa-miR-3151-5p, hsa-miR-296-3p, hsa-miR-8089, hsa-miR-106b-5p, hsa-miR-146a-5p,
hsa-miR-1304-5p, hsa-miR-16-5p, hsa-miR-151a-3p, hsa-miR-5586-3p, hsa-miR-203a-3p, hsa-miR-186-5p, hsa-miR-302e, hsa-miR-1299, hsa-miR-520g-3p, hsa-miR-4498, hsa-miR-15a-5p, hsa-miR-3156-5p, hsa-miR-3144-5p, hsa-miR-5582-5p, hsa-miR-8056, hsa-miR-6133, hsa-miR-128-3p, hsa-miR-6889-5p, hsa-miR-3135b, hsa-miR-6768-5p, hsa-miR-20b-5p, hsa-miR-6817-3p, hsa-miR-181c-5p, hsa-miR-4656, hsa-miR-1301-3p,
hsa-miR-7849-3p, hsa-miR-302b-3p, hsa-miR-6128, hsa-miR-5195-5p, hsa-miR-34a-5p, hsa-miR-485-3p, hsa-miR-21-3p, hsa-miR-6766-5p, hsa-miR-365b-3p, hsa-miR-513b-3p, hsa-miR-6130, hsa-miR-450a-2-3p, hsa-miR-22-5p, hsa-miR-3681-3p, hsa-miR-6732-5p, hsa-miR-136-5p, hsa-miR-496, hsa-miR-376c-5p, hsa-miR-3620-3p, hsa-miR-302d-3p, hsa-miR-6796-3p, hsa-miR-627-3p, hsa-miR-6811-3p, hsa-miR-23a-3p, hsa-miR-30e-3p,
hsa-miR-623, hsa-miR-6873-3p, hsa-miR-6129, hsa-miR-4534, hsa-miR-509-3p, hsa-miR-1253, hsa-miR-145-5p, hsa-miR-5001-5p, hsa-miR-875-3p, hsa-miR-7703, hsa-miR-4695-5p, hsa-miR-3915, hsa-miR-3672, hsa-miR-19a-3p, hsa-miR-9-5p, hsa-miR-3148, hsa-miR-92a-2-5p, hsa-miR-616-3p, hsa-miR-423-5p, hsa-miR-204-5p, hsa-miR-6822-5p, hsa-miR-125b-5p, hsa-miR-504-3p, hsa-miR-6859-3p, hsa-miR-4723-3p,
hsa-miR-4731-5p, hsa-miR-502-5p, hsa-miR-619-5p, hsa-miR-5700, hsa-miR-3183, hsa-miR-5703, hsa-miR-6126, hsa-miR-6832-3p, hsa-miR-6857-5p, hsa-miR-423-3p, hsa-miR-484, hsa-miR-27a-3p, hsa-miR-4510, hsa-miR-4511, hsa-miR-4752, hsa-miR-6825-5p, hsa-miR-504-5p, hsa-miR-9500, hsa-miR-24-3p, hsa-miR-5583-3p, hsa-miR-196b-5p, hsa-miR-4524a-3p, hsa-miR-8485, hsa-miR-455-3p, hsa-miR-4287,
hsa-miR-576-5p, hsa-let-7e-5p, hsa-miR-129-1-3p, hsa-miR-339-5p, hsa-miR-335-5p, hsa-miR-500a-5p, hsa-miR-143-5p, hsa-miR-6845-3p, hsa-miR-4779, hsa-miR-124-5p, hsa-miR-302a-3p, hsa-miR-6756-5p, hsa-miR-6864-3p, hsa-miR-7704, hsa-miR-4329, hsa-miR-6512-3p, hsa-miR-1587, hsa-miR-1260b, hsa-miR-335-3p, hsa-miR-129-2-3p, hsa-miR-520e-3p, hsa-miR-4266, hsa-miR-501-5p, hsa-miR-99a-3p, hsa-miR-6809-3p,
hsa-miR-519b-3p, hsa-miR-4685-3p, hsa-miR-6846-3p, hsa-miR-6750-5p, hsa-miR-615-3p, hsa-miR-3652, hsa-miR-4463, hsa-miR-8082, hsa-miR-301b-3p, hsa-miR-1914-3p, hsa-miR-6720-5p, hsa-miR-133b, hsa-miR-1250-3p, hsa-miR-2110, hsa-miR-6875-3p, hsa-miR-1249-5p, hsa-miR-199a-3p, hsa-miR-4755-5p, hsa-miR-520b-3p, hsa-miR-4741, hsa-miR-148a-5p, hsa-miR-6516-5p, hsa-miR-186-3p, hsa-miR-30d-5p, hsa-miR-6742-5p,
hsa-miR-452-5p, hsa-miR-4493, hsa-miR-936, hsa-miR-106a-5p, hsa-miR-4756-3p, hsa-miR-1224-5p, hsa-miR-7110-3p, hsa-miR-6810-5p, hsa-miR-454-3p, hsa-miR-4689, hsa-miR-603, hsa-miR-887-3p, hsa-miR-664b-3p, hsa-miR-6807-5p, hsa-miR-4252, hsa-miR-302c-3p, hsa-miR-5194, hsa-miR-3184-5p, hsa-miR-143-3p, hsa-miR-320a-3p, hsa-miR-8060, hsa-miR-152-5p, hsa-miR-92a-3p, hsa-miR-301a-3p, hsa-miR-6764-3p,
hsa-miR-92a-1-5p, hsa-miR-153-5p, hsa-miR-330-5p, hsa-miR-2467-5p, hsa-miR-301b-5p, hsa-miR-4295, hsa-miR-376b-5p, hsa-miR-1306-5p, hsa-miR-3941, hsa-miR-4516, hsa-miR-222-5p, hsa-miR-3121-5p, hsa-miR-4447, hsa-miR-4472, hsa-miR-367-3p, hsa-miR-5589-5p, hsa-miR-99b-3p, hsa-miR-6514-3p, hsa-miR-30e-5p, hsa-miR-4728-5p, hsa-miR-125a-5p, hsa-miR-526b-3p, hsa-miR-520c-3p, hsa-miR-329-3p, hsa-miR-19b-3p,
hsa-miR-6733-3p, hsa-miR-125a-3p, hsa-miR-6761-5p, hsa-miR-6818-3p, hsa-miR-1260a, hsa-miR-3191-3p, hsa-miR-6127, hsa-miR-4301, hsa-miR-539-3p, hsa-miR-3921, hsa-miR-362-3p, hsa-miR-181a-5p, hsa-miR-6797-5p, hsa-miR-326, hsa-miR-155-5p, hsa-miR-3129-5p, hsa-miR-6516-3p, hsa-miR-4263, hsa-miR-8055, hsa-miR-26a-5p, hsa-miR-3175, hsa-miR-7107-3p, hsa-miR-491-5p, hsa-miR-548ao-5p, hsa-miR-1-3p,
hsa-miR-7114-5p, hsa-miR-211-5p, hsa-miR-152-3p, hsa-miR-5584-3p, hsa-miR-6824-3p, hsa-miR-605-3p, hsa-miR-7156-3p, hsa-miR-10a-5p, hsa-miR-589-5p, hsa-miR-6829-5p, hsa-miR-15b-5p, hsa-miR-5089-5p, hsa-miR-6833-3p, hsa-miR-218-5p, hsa-miR-4251, hsa-let-7i-5p, hsa-miR-4697-3p, hsa-miR-301a-5p, hsa-miR-4753-3p, hsa-miR-5584-5p, hsa-miR-4325, hsa-miR-626, hsa-miR-130a-3p, hsa-miR-27b-3p, hsa-miR-223-3p,
hsa-miR-365a-3p, hsa-miR-191-5p, hsa-miR-495-5p, hsa-miR-4302, hsa-miR-122-5p, hsa-miR-5047, hsa-miR-107, hsa-miR-3620-5p, hsa-miR-6869-5p, hsa-miR-92b-3p, hsa-miR-30d-3p, hsa-miR-574-5p, hsa-miR-187-3p, hsa-miR-3691-5p, hsa-miR-409-3p, hsa-miR-628-5p, hsa-miR-519a-3p, hsa-miR-181b-5p, hsa-miR-10b-5p, hsa-miR-6785-5p, hsa-miR-1261, hsa-miR-4641, hsa-miR-4499, hsa-miR-32-5p, hsa-miR-3978,
hsa-let-7f-5p, hsa-miR-139-3p, hsa-miR-5094, hsa-miR-20a-5p, hsa-miR-30a-3p, hsa-miR-30a-5p, hsa-miR-762, hsa-miR-6506-5p, hsa-miR-532-5p, hsa-miR-124-3p, hsa-miR-548ax, hsa-miR-4653-5p, hsa-miR-579-3p, hsa-miR-5692a, hsa-miR-6876-3p, hsa-miR-199b-3p, hsa-miR-141-5p, hsa-let-7a-5p, hsa-miR-4670-3p, hsa-miR-767-5p, hsa-miR-548c-3p, hsa-miR-519c-3p, hsa-miR-6798-3p, hsa-miR-142-3p, hsa-miR-6770-5p,
hsa-miR-216a-3p, hsa-miR-373-3p, hsa-miR-6858-5p, hsa-miR-4276, hsa-miR-5006-3p, hsa-miR-6796-5p, hsa-miR-25-3p, hsa-miR-7844-5p, hsa-miR-7160-5p, hsa-miR-6883-5p, hsa-miR-497-3p, hsa-miR-541-3p, hsa-miR-503-3p, hsa-miR-17-5p, hsa-miR-10b-3p, hsa-miR-877-3p, hsa-miR-188-3p, hsa-miR-181d-5p, hsa-miR-4633-5p
